Organism: Mus musculus
Source: Mouse Genome Informatics, Mammalian Phenotype annotations of single-gene genotypes

Genes whose perturbation gives this phenotype (4):
- Hoxa13 (homeobox A13): Hoxa13<Hd>/Hoxa13<+> PMID:10210434
- Fgfr2 (fibroblast growth factor receptor 2): Fgfr2<tm1.1Dor>/Fgfr2<svs> PMID:17202188
- Safb (scaffold attachment factor B): Safb<tm1So>/Safb<tm1So> PMID:15798188
- Gdf7 (growth differentiation factor 7): Gdf7<tm1Kng>/Gdf7<tm1Kng> PMID:11356025

Phenotype: abnormal branching involved in seminal vesicle morphogenesis
anomaly in the process in which the seminal vesicle is generated and organized in many mammals including mice and humans; in mice, the initial seminal vesicle buds form cane-shaped tubes off of the Wolffian ducts before birth; after birth, the initial tubes develop lateral branches that elongate and often undergo secondary branching morphogenesis; branching morphogenesis is largely complete by 2 weeks of age
Identifier: MP:0013318
Synonyms: abnormal branching involved in gonecyst morphogenesis; abnormal branching involved in seminal gland morphogenesis
Parent terms: is a abnormal seminal vesicle development
